# abnormal b-wave amplitude

Organism: Rattus norvegicus
Source: Rat Genome Database, Mammalian Phenotype annotations

anomaly in the size (height or maximum displacement) of the b-wave as measured in the electroretinogram

Genes whose perturbation gives this phenotype (1):
- Cacna1f (calcium voltage-gated channel subunit alpha1 F): PMID:18246026

Further genes annotated to more specific terms (1):
- Lamp2 (lysosome associated membrane protein 2)

Identifier: MP:0012031
Parent terms: is a abnormal b-wave shape
Child terms with annotated genes: decreased b-wave amplitude (1)
